Organism: Arabidopsis thaliana
Source: Gene Ontology annotations
Aspect: biological process
Evidence codes: IBA biological aspect of ancestor; IDA direct assay; IEA electronic annotation; IEP expression pattern; IGI genetic interaction; IMP mutant phenotype; TAS traceable author statement

Genes annotated directly (77):
- ABA1 (zeaxanthin epoxidase (ZEP) (ABA1)): acts upstream of or within, IEP PMID:17449805
- ABCI21 (P-loop containing nucleoside triphosphate hydrolases superfamily protein): acts upstream of or within, IEP PMID:17076805
- ACDO1 (Protein kinase superfamily protein): involved in, IMP PMID:25882344
- ACT2 (actin 2): acts upstream of or within, IEP PMID:17076805
- ADS2 (16:0delta9 desaturase 2): involved in, IEP PMID:16460663
- ADS4 (Fatty acid desaturase family protein): involved in, IEP PMID:16460663
- ARR3: acts upstream of or within, IMP PMID:14973166
- ARR4: acts upstream of or within, IMP PMID:14973166
- AT1G79600 (Protein kinase superfamily protein): involved in, IMP PMID:25882344
- AT2G16365 (F-box family protein): involved in, IEP PMID:29263319; IMP PMID:29263319
- AT2G47890 (B-box type zinc finger protein with CCT domain-containing protein): acts upstream of or within, IEP PMID:33367254
- AT3G01490 (Protein kinase superfamily protein): involved in, IMP PMID:29101334; IEA
- AT3G22750 (Protein kinase superfamily protein): involved in, IEA
- AT4G13790 (SAUR-like auxin-responsive protein family): acts upstream of or within, IEP PMID:17076805
- AT4G14780 (Protein kinase superfamily protein): involved in, IEA
- AT4G31200 (SWAP (Suppressor-of-White-APricot)/surp RNA-binding domain-containing protein): involved in, IMP PMID:36282917
- AT4G33980 (uncharacterized protein): involved in, IEP PMID:27837007
- AT4G34550 (F-box protein): involved in, IEP PMID:29263319; IMP PMID:29263319
- AT5G06550 (transferring glycosyl group transferase): involved in, IEP PMID:22483719; IMP PMID:22483719
- AT5G50000 (Protein kinase superfamily protein): involved in, IMP PMID:29101334; IEA
- AT5G52660 (Homeodomain-like superfamily protein): involved in, IMP PMID:38481435
- AT5G63080 (2-oxoglutarate (2OG) and Fe(II)-dependent oxygenase superfamily protein): involved in, IEP PMID:22483719; IMP PMID:22483719
- ATMRK1 (Protein kinase superfamily protein): involved in, IEA
- CGA1 (cytokinin-responsive gata factor 1): involved in, IEP PMID:17587690
- COR27 (cold regulated protein 27): involved in, IEP PMID:27837007
- CP1: acts upstream of or within, IEP PMID:17449805
- CRY1 (cryptochrome 1): involved in, IMP PMID:9733523
- CSA1 (disease resistance protein (TIR-NBS-LRR class)): acts upstream of or within, IMP PMID:17114357
- CYP707A2 (cytochrome P450, family 707, subfamily A, polypeptide 2): acts upstream of or within, IEP PMID:17449805
- CYP83B1 (cytochrome P450, family 83, subfamily B, polypeptide 1): acts upstream of or within, IMP PMID:9165750
- DRT111 (D111/G-patch domain-containing protein): involved in, IMP PMID:28760995; IMP PMID:36282917
- ELF4 (EARLY FLOWERING-like protein (DUF1313)): acts upstream of or within, IMP PMID:14605220
- ELIP2 (Chlorophyll A-B binding family protein): acts upstream of or within, IEP PMID:17076805
- EXP3 (Barwin-like endoglucanases superfamily protein): acts upstream of or within, IEP PMID:17449805
- EXPA1 (expansin A1): acts upstream of or within, IEP PMID:17449805
- FHY1: involved in, IMP PMID:22582101
- GA2OX2 (gibberellin 2-oxidase): acts upstream of or within, IEP PMID:17449805
- GA3OX1 (gibberellin 3-oxidase 1): acts upstream of or within, IEP PMID:17449805
- GA3OX2 (gibberellin 3-oxidase 2): acts upstream of or within, IEP PMID:17449805
- GRF7: acts upstream of or within, IEP PMID:17076805 | involved in, IBA
- HCF107 (high chlorophyll fluorescent 107): involved in, IEP PMID:15505214
- HY5 (Basic-leucine zipper (bZIP) transcription factor family protein): acts upstream of or within, IEP PMID:17076805 | involved in, IBA
- HYH (HY5-homolog): involved in, IBA
- IAA29 (indole-3-acetic acid inducible 29): acts upstream of or within, IEP PMID:17076805 | involved in, IBA
- LCL1 (LHY/CCA1-like 1): involved in, IMP PMID:38481435
- LHCB2.1: involved in, IMP PMID:25194026; IDA PMID:26392145
- LHCB2.2: involved in, IDA PMID:26392145
- LHCB2.3: involved in, IDA PMID:26392145
- LRB1 (BTB/POZ/Kelch-associated protein): acts upstream of or within, IGI with POB1 PMID:22732244 | involved in, IBA; IEA
- LRB3 (BTB/POZ/Kelch-associated protein): involved in, IBA
- LSH1 (LIGHT-DEPENDENT SHORT HYPOCOTYLS-like protein (DUF640)): acts upstream of or within, IGI with PHYB PMID:14871309
- MEE3 (Homeodomain-like superfamily protein): acts upstream of or within, IMP PMID:18838801
- NAC13 (NAC domain protein 13): acts upstream of or within, IEP PMID:18266923
- NCED6 (nine-cis-epoxycarotenoid dioxygenase 6): acts upstream of or within, IEP PMID:17449805
- OXS3 (oxidative stress 3): involved in, IEP PMID:18980652
- PFT1 (phytochrome and flowering time regulatory protein (PFT1)): acts upstream of or within, IMP PMID:12815435
- PKS1 (phytochrome kinase substrate 1): acts upstream of or within, IEP PMID:17076805
- POB1 (POZ/BTB containin G-protein 1): acts upstream of or within, IGI with LRB1 PMID:22732244 | involved in, IBA; IEA
- PRR5: acts upstream of or within, IEP PMID:17076805 | involved in, IBA
- PTAC12 (plastid transcriptionally active 12): acts upstream of or within, IMP PMID:25944101 | involved in, IEP PMID:20603003
- RFI2 (RING/U-box superfamily protein): involved in, IMP PMID:16384903; IMP PMID:16709197
- RR5: acts upstream of or within, IMP PMID:14973166
- RRC1 (RNA recognition motif (RRM)-containing protein): involved in, IMP PMID:36282917
- RTFL13 (ROTUNDIFOLIA like 13): involved in, IEP PMID:37898648
- RTFL16 (ROTUNDIFOLIA like 16): involved in, IEP PMID:37898648
- RTFL17 (ROTUNDIFOLIA like 17): involved in, IEP PMID:37898648
- RTFL18 (ROTUNDIFOLIA like 18): involved in, IEP PMID:37898648
- RTFL21 (ROTUNDIFOLIA like 21): involved in, IEP PMID:37898648
- RUP1 (Transducin/WD40 repeat-like superfamily protein): acts upstream of or within, IEP PMID:17076805
- RVE8 (Homeodomain-like superfamily protein): involved in, IMP PMID:38481435
- SIG2 (RNApolymerase sigma subunit 2): acts upstream of or within, IEP PMID:18532976
- SIGE (sigma factor E): acts upstream of or within, IEP PMID:17076805
- SMP2 (Pre-mRNA splicing Prp18-interacting factor): involved in, IMP PMID:35222493
- SPA1 (SPA (suppressor of phyA-105) protein family): acts upstream of or within, IEP PMID:17076805
- SPT (basic helix-loop-helix (bHLH) DNA-binding superfamily protein): acts upstream of or within, IMP PMID:16303558
- XCT (XAP5 family protein): acts upstream of or within, IMP PMID:18515502
- ZTL (Galactose oxidase/kelch repeat superfamily protein): acts upstream of or within, IMP PMID:16428597

Shown not to apply (1):
- PMSR4 (peptide met sulfoxide reductase 4): involved in, TAS PMID:10806242

Further genes annotated to more specific terms (18):
DAG1, PIL5, AT1G64620, HRB1, PIF4, PHYB, AT4G28790, DAG2, PIL6, ELIP1, AT4G28811, AT4G28815, COL3, PHYA, TOPP4, AT2G18010, PAPP2C, AT4G28800

GO term: response to red light
Any process that results in a change in state or activity of a cell or an organism (in terms of movement, secretion, enzyme production, gene expression, etc.) as a result of a red light stimulus. Red light is electromagnetic radiation of wavelength of 580-700nm. An example of this response is seen at the beginning of many plant species developmental stages. These include germination, and the point when cotyledon expansion is triggered. In certain species these processes take place in response to absorption of red light by the pigment molecule phytochrome, but the signal can be reversed by exposure to far red light. During the initial phase the phytochrome molecule is only present in the red light absorbing form, but on absorption of red light it changes to a far red light absorbing form, triggering progress through development. An immediate short period of exposure to far red light entirely returns the pigment to its initial state and prevents triggering of the developmental process. A thirty minute break between red and subsequent far red light exposure renders the red light effect irreversible, and development then occurs regardless of whether far red light exposure subsequently occurs.
Identifier: GO:0010114
Synonyms: response to red light stimulus
Parent terms: is a response to red or far red light
Child terms with annotated genes: response to low fluence red light stimulus (2); response to very low fluence red light stimulus (1); cellular response to red light (19)
